# Cowpox

Organism: Homo sapiens
Source: DisGeNET, all sources
Class: Disease or Syndrome

Score below 0.1, mostly text-mined (19):
FLNB, TNF, USO1, NXF1, SEC14L2, XIAP, CASP1, CD80, CD86, CDS1, CXCL1, IL1B, CXCL8, IL18, TAP1, SAMD9, MTUS1, SAMD9L, STING1

UMLS: C0010232
